Organism: Gallus gallus
Source: Gene Ontology annotations
Aspect: biological process
Evidence codes: IBA biological aspect of ancestor

Genes annotated directly (1):
- ESPL1 (extra spindle pole bodies like 1, separase): involved in, IBA

Further genes annotated to more specific terms (1):
M1AP

GO term: meiotic chromosome separation
The process in which chromosomes are physically detached from each other during meiosis.
Identifier: GO:0051307
Synonyms: chromosome separation during meiosis; meiotic chromosome resolution
Parent terms: is a chromosome separation; is a meiotic cell cycle process; part of meiotic chromosome segregation
Child terms with annotated genes: male meiosis chromosome separation (1)
